TNFAIP8L3
Homo sapiens, miEAA, miRTarBase mature

microRNAs (20):
hsa-miR-6748-5p hsa-miR-4692 hsa-miR-1343-5p hsa-miR-4533 hsa-miR-4514 hsa-miR-3179 hsa-miR-6841-3p hsa-miR-3665 hsa-miR-6511b-5p hsa-miR-4736 hsa-miR-939-5p hsa-miR-5196-5p hsa-miR-6827-5p hsa-miR-1252-5p hsa-miR-6811-5p hsa-miR-4476 hsa-miR-4747-5p hsa-miR-505-5p hsa-miR-3202 hsa-miR-6876-5p
